CCR5AS (CCR5 antisense RNA)
Homo sapiens, LncTarD

Positively regulated targets (1):
- CCR5 (C-C motif chemokine receptor 5): Human immunodeficiency virus, cancer progression(+); PMID 31209403
